Organism: Homo sapiens
Source: Harmonizome dataset HMDB Metabolites of Enzymes
Set type: metabolite
Association: protein-metabolite associations by manual literature curation
Measurement: association by literature curation

Genes (80):
PIK3C3, PIGY, PLSCR2, PIGQ, PLCD4, PTEN, ATP11C, PITPNM1, PLCD3, PIGT, PIGZ, PIK3CG, PIGH, PIGM, PLCH1, PIK3CB, PIGO, ATP8B2, PLA1A, PLCZ1, PIGC, PLCG2, PLSCR3, PLCE1, ATP9A,
ATP8B1, INPP5D, PITPNB, PLCD1, PLSCR4, PIGS, CAVIN2, PIGX, PIGG, PIGV, PLTP, PIGB, PITPNA, PLCB2, ATP10D, PIGA, PLCB1, PISD, PIGN, PTDSS2, PIGU, PITPNC1, ATP8B4, ATP10B, PIGF,
ASAP1, INPPL1, ATP8B3, ATP8A1, PLCXD1, PIP4P2, ACAP1, PTDSS1, PLCB4, ATP11A, PLCXD3, PREX1, PLEKHA8, PLCXD2, PITPNM3, PLSCR1, PIK3CD, PIGL, TPTE2, PIGW, ATP11B, PLCG1, ATP8A2, PLCB3, PITPNM2,
ATP10A, PLSCR5, PIP4P1, PIK3CA, PLCH2

Gene list: PIP2(18:1(9Z)/18:2(9Z,12Z))
Link: http://www.hmdb.ca/metabolites/HMDB10090
